# BL7546 (FOXP3)

Organism: Homo sapiens
Source: Harmonizome dataset NURSA Protein Complexes
Set type: protein complex
Association: protein-protein complex associations by identification of protein in complex recovered using IP-MS
Measurement: protein complex by immuno-precipitation followed by mass spectrometry

Genes (343):
ABCF1, ABCF3, ACTG1, ACTG2, AFG3L2, AHNAK, AMPD2, ANLN, ANXA2, AP3S1, API5, ATXN10, B3GLCT, BAG6, BCAS2, BLM, BUB3, C1orf141, C4B, CAND1, CBX8, CCAR1, CCAR2, CCNT1, CCT2,
CCT4, CCT7, CD2BP2, CDC5L, CDK9, CEP170, CHD3, CHD4, CHD8, CHTF18, CKAP5, CLASP1, CLASP2, CNN2, CNOT1, CNOT11, CNOT12, CNOT9, COIL, COPZ1, CPSF1, CPSF6, CTNND1, DBT, DCD,
DDB1, DDIT4, DDX17, DDX19A, DDX23, DDX39A, DDX3Y, DDX41, DDX42, DDX46, DDX5, DDX52, DES, DHX15, DIDO1, DLAT, DLST, DNM1L, DNM2, DSG1, DSP, DYNLL2, ECT2, EEF1A1, EEF1A2,
EFHD2, EFTUD2, EHBP1L1, EIF2S1, EIF3C, EIF4A1, EIF4A2, EIF4A3, EIF4G1, ELF2, ELF4, ELOA, ELOC, ENO1, ESAM, EWSR1, FEN1, FHL3, FIP1L1, FIS1, FLNA, FLYWCH2, FNBP4, FUBP1, GATAD2B,
GCN1, GOLGA4, GPATCH4, GTF2H2, GTF2I, GTF3C2, GTF3C3, GTF3C5, GTSE1, H2AC7, H2BC10, HAT1, HCFC1, HDAC1, HDAC3, HDLBP, HEATR1, HELLS, HEXIM1, HLTF, HNRNPA0, HNRNPA1, HNRNPA2B1, HNRNPA3, HNRNPF,
HNRNPH1, HNRNPK, HNRNPL, HNRNPLL, HNRNPM, HNRNPR, HNRNPU, HNRNPUL2, HSP90AA1, HSP90AB1, HSPA1B, HSPA2, HSPA5, HSPA6, HSPA8, HSPB1, HSPD1, INTS2, IPO9, IQGAP1, KCTD20, KHDRBS1, KHSRP, KIF11, KIF13A,
KIF22, KIF23, KIF2C, KIFC1, KPNA1, KPNA2, LDHA, LIN54, LMNA, LRRC40, LRRN1, LRWD1, MAD1L1, MAGED2, MAP2K1, MAP2K2, MAP2K7, MATR3, MED14, MED23, MEN1, MKI67, MSH6, MTA2, MTA3,
MTBP, MUC16, MYBBP1A, NACA, NACC1, NCAPG, NDRG1, NHP2, NOLC1, NONO, NOP10, NOP56, NPM1, NR3C1, NUMA1, NUP133, NUP153, NUP160, OGDH, ORC1, PABPC4, PARP1, PBRM1, PCBP1, PCBP2,
PCBP3, PDCD10, PDCD6IP, PDHX, PDIA4, PDS5A, PHF8, PIAS1, PKP3, PLIN3, PLOD2, PNO1, POLD2, POLDIP3, POLR1A, POLR1C, POLR2H, PPIA, PPP1CB, PRDX1, PRKDC, PRPF3, PRPF40A, PRPF6, PRPF8,
PSMC6, PTBP1, PUF60, PUM1, RAB33B, RACGAP1, RAD21, RAD50, RAD51AP1, RANGAP1, RAVER1, RBBP5, RBM14, RBM17, RBM25, RBM39, RCN1, RCOR1, RFC1, RFC2, RFC3, RFC4, RFX5, RIC8B, RIF1,
RIPOR1, RPA1, RPA2, RPRD2, RPS3, RPS6KB2, RUVBL1, RUVBL2, RXRB, S100P, SART1, SCAF8, SEC16A, SEPTIN2, SEPTIN6, SEPTIN9, SF3B3, SFPQ, SKIC2, SMARCA5, SMARCAD1, SMARCC2, SMARCE1, SMC1A, SMC2,
SMC3, SMC4, SNRNP200, SNRPD3, SNRPF, SNRPN, SNW1, SP1, SRP72, SRRM2, SUPT16H, SUPT5H, SYMPK, SYNCRIP, TAF10, TAF9, TAGLN2, TAGLN3, TANC1, TARDBP, TBL3, TCOF1, TERF2, TERF2IP, TFG,
TFIP11, TINF2, TKT, TLNRD1, TMPO, TOP2A, TOPBP1, TOX4, TPI1, TPX2, TRIM28, TRIM33, TRIP13, TTK, TUBA1C, TUBA3E, TUBB, TUBB2A, TUBB4B, TUBB6, TUBB7P, U2AF1, UBA1, UBA52, UBAP2L,
UBTF, USO1, USP39, VIM, WDR82, WIZ, WRNIP1, WTAP, XRCC5, XRCC6, YWHAE, YWHAG, YWHAQ, YWHAZ, YY1, ZBTB21, ZC3H11A, ZNF148
